Set: TG(20:2n6/16:1(9Z)/22:6(4Z,7Z,10Z,13Z,16Z,19Z))
Species: Homo sapiens
Database: Harmonizome dataset HMDB Metabolites of Enzymes
Link: http://www.hmdb.ca/metabolites/HMDB53379
Set type: metabolite
Association: protein-metabolite associations by manual literature curation
Measurement: association by literature curation

Genes (34):
- PNPLA3 (patatin like domain 3, 1-acylglycerol-3-phosphate O-acyltransferase)
- P4HB (prolyl 4-hydroxylase subunit beta)
- CPT1B (carnitine palmitoyltransferase 1B)
- PNLIPRP2 (pancreatic lipase related protein 2 (gene/pseudogene))
- PNLIP (pancreatic lipase)
- APOC3 (apolipoprotein C3)
- SLC27A1 (solute carrier family 27 member 1)
- MOGAT2 (monoacylglycerol O-acyltransferase 2)
- CES1 (carboxylesterase 1)
- APOA4 (apolipoprotein A4)
- APOB (apolipoprotein B)
- CPT2 (carnitine palmitoyltransferase 2)
- APOA1 (apolipoprotein A1)
- LIPA (lipase A, lysosomal acid type)
- DGAT1 (diacylglycerol O-acyltransferase 1)
- DGAT2 (diacylglycerol O-acyltransferase 2)
- PNLIPRP1 (pancreatic lipase related protein 1)
- CD36 (CD36 molecule (CD36 blood group))
- PLB1 (phospholipase B1)
- LPL (lipoprotein lipase)
- MTTP (microsomal triglyceride transfer protein)
- CPT1A (carnitine palmitoyltransferase 1A)
- MGLL (monoglyceride lipase)
- CETP (cholesteryl ester transfer protein)
- LIPE (lipase E, hormone sensitive type)
- MOGAT3 (monoacylglycerol O-acyltransferase 3)
- PNPLA4 (patatin like domain 4, phospholipase and triacylglycerol lipase)
- MOGAT1 (monoacylglycerol O-acyltransferase 1)
- APOA5 (apolipoprotein A5)
- LIPG (lipase G, endothelial type)
- CEL (carboxyl ester lipase)
- LIPF (lipase F, gastric type)
- LIPC (lipase C, hepatic type)
- APOE (apolipoprotein E)
